Organism: Homo sapiens
Source: Enrichr library Jensen COMPARTMENTS
Set type: proteins located in a subcellular compartment
Resource: http://compartments.jensenlab.org/

Genes (589):
18S, 28S, 5S, AARS1, AARS2, ABCB7, ABCB8, ACAD9, ACE, ACO1, ACO2, ACSM4, ADCY10, ADH1B, ADH4, ADI1, ADIPOQ, ADIRF, AFG3L2, AGA, AGK, AKT1, ALAS2, ALB, ALDH2,
AMELX, AMELY, ANOS1, APEX1, APEX2, APOE, APP, APTX, ARMS2, ATIC, ATM, ATP5F1A, ATP5MF, ATP5MF-PTCD1, ATP5PD, ATPAF1, ATPAF2, ATXN3, AVPR2, B3GLCT, BCL2L1, BCL2L10, BCS1L, BMP15, BNIP3,
BRCA1, C1D, C1QTNF3, C3W5P5, CARS2, CASP1, CASP3, CASP9, CAT, CBS, CCL1, CCL20, CD4, CD8A, CFAP410, CFH, CGAS, CHCHD1, CHCHD10, CHCHD4, CHEK2, CHKB, CIDEA, CLPB, CMPK1,
CMPK2, COQ8A, COX10, COX11, COX14, COX15, COX16, COX18, COX4I1, COX4I2, COX5A, COX5B, COX6A1, COX6A2, COX6B1, COX6C, COX7A1, COX7A2, COX8A, COXFA4, CR1, CREB1, CRYL1, CS, CTNNA2,
CTNNBL1, CTU1, CTU2, CYB5R5, CYC1, CYCS, CYP1B1, CYP2E1, DARS2, DCK, DCLRE1A, DDX21, DDX3Y, DECR1, DENR, DGUOK, DHFR, DHFR2, DHODH, DMD, DNA2, DNAJA3, DNASE1L1, DNASE2, DNM1,
DNM1L, DNMT1, DNTT, DST, DTYMK, DUS3L, EEF1A1, EGFLAM, ELAC2, ELP6, EMP1, ENDOG, ERAL1, ERAS, ESRRA, EXO1, EXOG, EYA1, F13B, FABP3, FAM20C, FBF1, FBXL4, FEN1, FGA,
FGF21, FIS1, FOXO3, FSIP1, FST, FXN, G3V173, GABPA, GABPB1, GADD45GIP1, GAPDH, GBE1, GCAT, GCG, GCK, GDAP1, GDAP1L1, GDF9, GFER, GFM1, GGN, GJB2, GJB3, GJB6, GLI3,
GLRX5, GNMT, GPI, GPR132, GPR15LG, GPX1, GPX4, GSTM1, GSTT1, GSX2, GTPBP3, HCCS, HDDC2, HGS, HIBCH, HIF1A, HK2, HLA-DPB1, HLA-DQA1, HMGB1, HMOX1, HNF1A, HPSE, HSA-LET-7B-5P, HSA-MIR-1285-3P,
HSA-MIR-181C-5P, HSA-MIR-338-5P, HSA-MIR-519C-5P, HSA-MIR-526A, HSD17B10, HSPA4, HTT, HVCN1, IARS1, IDH1, IDH2, IGF1, IGFL2, IL10, IL18, IL1B, IL6, IMMT, INPP1, INS, INSC, IRF2BP1, IRS1, ISCA1, ISCA2,
JAG2, KRT86, KRTAP1-1, LARS1, LARS2, LCLAT1, LDB3, LEP, LETM2, LIG3, LMX1B, LNP1, LONP1, LRBA, LRPPRC, LRRK2, LYRM1, LYRM7, MAS1L, MAT1A, MC1R, METTL17, MFF, MFN1, MFN2,
MGAM, MGME1, MIR1973, MMD, MOGAT2, MPI, MPV17, MPV17L2, MRM1, MRM2, MRM3, MRPL11, MRPL12, MRPL18, MRPL2, MRPL27, MRPL37, MRPL38, MRPL39, MRPL43, MRPS10, MRPS11, MRPS12, MRPS23, MRPS7,
MRRF, MSS51, MT-ATP6, MT-ATP8, MT-CO1, MT-CO2, MT-CO3, MT-CYB, MT-ND1, MT-ND2, MT-ND3, MT-ND4, MT-ND4L, MT-ND5, MT-ND6, MT-RNR1, MT-RNR2, MT-TA, MT-TC, MT-TD, MT-TE, MT-TF, MT-TG, MT-TH, MT-TI,
MT-TK, MT-TL1, MT-TL2, MT-TM, MT-TN, MT-TQ, MT-TR, MT-TS1, MT-TS2, MT-TT, MT-TV, MT-TW, MT-TY, MT1E, MTERF1, MTERF2, MTERF3, MTERF4, MTFMT, MTHFR, MTO1, MTOR, MTPAP, MTRF1, MUTYH,
MYC, MYH14, MYOC, NAA35, NAGPA, NDUA7, NDUFA1, NDUFA11, NDUFA13, NDUFA5, NDUFA7, NDUFA8, NDUFA9, NDUFAF1, NDUFAF2, NDUFAF5, NDUFAF6, NDUFB11, NDUFB3, NDUFB8, NDUFB9, NDUFC1, NDUFC2, NDUFS1, NDUFS2,
NDUFS3, NDUFS4, NDUFS6, NDUFS7, NDUFS8, NDUFV1, NDUFV2, NEIL1, NEIL3, NFE2L2, NKRF, NLRC4, NLRP3, NOS3, NOTCH3, NOTCH4, NPS, NPTX2, NRF1, NSUN4, NT5M, NTHL1, NUDT1, OCLM, OGG1,
OPA1, OPA3, OPTN, OTOF, OXA1L, PABPC5, PARK7, PARL, PARP1, PARS2, PARVA, PBX2, PDHA1, PDPN, PDSS1, PHB1, PHB2, PID1, PIF1, PINK1, PLET1, PNPLA2, PNPT1, POLA1, POLG,
POLG2, POLI, POLRMT, POMC, POU3F4, POU5F1, PPA2, PPARA, PPARG, PPARGC1A, PPARGC1B, PPIF, PPRC1, PPT2, PRDM16, PRDX3, PRIMPOL, PRKN, PRORP, PSEN1, PTCD1, PTCD2, PTGDR, PTGS1, PTPRN,
PUS1, PVR, PYGM, RAD51, RAD52, RAG1, RAG2, RARS2, RBP3, RCHY1, REG4, REPIN1, REV1, REV3L, RHO, RIDA, RMND1, RNASEH1, RNF130, ROGDI, RPF1, RPL14, RPL5, RPL6, RPPH1,
RPS10, RPS11, RPS12, RPS13, RPS14, RPS19, RPS2, RPS3, RPS5, RRM2B, SACS, SAMHD1, SCAI, SCO1, SCO2, SDHA, SDHB, SDHC, SDHD, SERAC1, SIRT1, SIRT2, SIRT3, SIRT4, SIRT5,
SIRT7, SIX1, SLC22A12, SLC25A15, SLC25A19, SLC25A2, SLC25A38, SLC25A4, SLC25A5, SLC25A6, SLC26A3, SLC26A4, SLC29A3, SLC2A4, SLIRP, SNAI2, SNCA, SNORA5A, SNRPA, SOD1, SOD2, SOX13, SOX2, SP2, SPG7,
SPINK1, SQSTM1, SRBD1, SREBF1, SRPX2, SRY, SSBP1, SSBP4, ST6GALNAC1, STAB2, SUCLA2, SUCLG1, SULT4A1, SUPV3L1, SURF1, TCEA1, TCOF1, TDP1, TEFM, TERT, TET1, TET2, TFAM, TFB1M, TFB2M,
TFF2, TGFB1, TIMM17A, TIMM44, TIMM8A, TK1, TK2, TLR4, TLR9, TMBIM6, TMEM126B, TMEM70, TMPRSS13, TNF, TOMM20, TOMM40, TOP1, TOP1MT, TP53, TRA-TGC7, TRMT10C, TRMT61B, TRMU, TRS-AGA2, TSFM,
TSHZ1, TSPO, TUFM, TUT1, TWNK, TYMP, TYMS, TYR, U4, U5, UCN, UCP1, UCP2, UCP3, UHMK1, UHRF2, UNG, UPP1, UQCC2, UQCRB, UQCRFS1, UTY, VARS2, VDAC1, VIRMA,
VSX2, VTRNA1, WDTC1, WFS1, WRN, WWOX, XK, XRCC1, YARS2, ZBED1, ZFX, ZFY, ZNF107, ZNF410

Gene list: Mitochondrial chromosome
